Gene list: Retinoblastoma
Species: Homo sapiens
Database: Enrichr library Jensen DISEASES
Set type: genes associated with a disease
Resource: http://diseases.jensenlab.org/

Genes (14):
ARID4A, BDP1, ESD, ESR1, LIN52, LIN9, MYOG, PPP1R10, RBBP4, RBBP7, RBBP9, RBL1, RBP3, VSX2
